Relations of Homo sapiens MUC7 in curated interaction databases, through Pathway Commons

MUC7 interacts with AMY1A (IntAct/HPRD) [PMID 16203048]; AMY1B (IntAct/HPRD) [PMID 16203048]; AMY1C (IntAct/HPRD) [PMID 16203048]; CAMK1D (IntAct/BioGRID) [PMID 26186194, 28514442, 33961781]; CORO1C (BioGRID) [PMID 33961781]; FNDC5 (BioGRID) [PMID 33961781]; FRMD1 (IntAct/BioGRID) [PMID 28514442, 33961781]; GALNT10 (HPRD) [PMID 12417297]; GALNT12 (HPRD) [PMID 12135769]; GALNT14 (BioGRID/HPRD) [PMID 12507512]; GKN1 (IntAct/BioGRID) [PMID 28514442, 33961781]; GTF2B (IntAct/BioGRID) [PMID 26186194, 28514442, 33961781]; HBQ1 (BioGRID) [PMID 33961781]; HSPA8 (BioGRID) [PMID 32687490]; HTN1 (IntAct) [PMID 16203048]; HTN3 (IntAct/BioGRID/HPRD) [PMID 16203048, 26544073]; JAK2 (BioGRID) [PMID 33961781]; KIR2DS2 (IntAct/BioGRID) [PMID 26186194, 28514442, 33961781]; LAMA5 (IntAct) [PMID 16203048]; LTF (BioGRID/HPRD) [PMID 12766201]; NPB (IntAct/BioGRID) [PMID 28514442, 33961781]; PCGF1 (IntAct/BioGRID) [PMID 27107012]; PFN2 (IntAct) [PMID 16203048]; PRDX3 (IntAct) [PMID 16203048]; PRH1 (IntAct) [PMID 16203048].
MUC7 interacts with PRH2 (IntAct) [PMID 16203048]; PRR4 (IntAct) [PMID 16203048]; RCAN2 (IntAct/BioGRID) [PMID 26186194, 28514442, 33961781]; SCAMP2 (BioGRID) [PMID 33961781]; SELL (BioGRID/HPRD) [PMID 9538010]; SLIRP (BioGRID) [PMID 33961781]; SMR3B (IntAct) [PMID 16203048]; SRRT (BioGRID) [PMID 33961781]; STATH (IntAct) [PMID 16203048]; STK11 (BioGRID) [PMID 33961781]; TIMM10 (BioGRID) [PMID 33961781]; UCP2 (IntAct/BioGRID) [PMID 26186194, 28514442, 33961781]; ZNF491 (IntAct/BioGRID) [PMID 28514442, 33961781].